Organism: Homo sapiens
Source: miEAA, NPInter mature

microRNAs (2):
hsa-miR-1251-5p, hsa-miR-1306-3p

microRNA set: IZUMO4
